KRTAP19-5 (Homo sapiens): relations recorded in MSigDB transcription factor motif sets

KRTAP19-5 has its expression controlled by HLF; NFIL3.